Phenotype: increased vestibular hair cell number
Species: Mus musculus
Database: Mouse Genome Informatics, Mammalian Phenotype annotations of single-gene genotypes
Description: increased number of cells in the sensory epithelium of the maculae and cristae of the membranous labyrinth of the internal ear which are normally in synaptic contact with the vestibular nerve
Identifier: MP:0004327
Parent terms: is a abnormal vestibular hair cell number; is a increased sensory neuron number

Genes whose perturbation gives this phenotype (3):
- Hes1 (hes family bHLH transcription factor 1): Hes1<tm1Fgu>/Hes1<tm1Fgu> PMID:11023859
- Gfi1 (growth factor independent 1 transcription repressor): Gfi1<tm1Sho>/Gfi1<tm1Sho> PMID:12441305
- Hes5 (hes family bHLH transcription factor 5): Hes5<tm1Fgu>/Hes5<tm1Fgu> PMID:11425898
